# Long-term depression

Organism: Homo sapiens
Source: miEAA, KEGG mature

microRNAs (1058):
hsa-let-7a-2-3p hsa-let-7a-5p hsa-let-7b-5p hsa-let-7c-3p hsa-let-7c-5p hsa-let-7d-5p hsa-let-7e-5p hsa-let-7f-5p hsa-let-7g-3p hsa-let-7g-5p hsa-let-7i-5p hsa-miR-1-3p hsa-miR-100-5p hsa-miR-101-3p hsa-miR-103a-3p hsa-miR-106a-5p hsa-miR-106b-5p hsa-miR-107 hsa-miR-10a-3p hsa-miR-10a-5p hsa-miR-10b-3p hsa-miR-10b-5p hsa-miR-1178-3p hsa-miR-1193 hsa-miR-1199-3p
hsa-miR-1199-5p hsa-miR-1200 hsa-miR-1207-5p hsa-miR-122-5p hsa-miR-1224-3p hsa-miR-1225-3p hsa-miR-1226-3p hsa-miR-1228-3p hsa-miR-122b-5p hsa-miR-1231 hsa-miR-1233-3p hsa-miR-1237-5p hsa-miR-124-3p hsa-miR-124-5p hsa-miR-1244 hsa-miR-1245b-5p hsa-miR-1247-3p hsa-miR-1248 hsa-miR-1250-3p hsa-miR-1252-3p hsa-miR-1253 hsa-miR-1255a hsa-miR-1255b-5p hsa-miR-125a-3p hsa-miR-125a-5p
hsa-miR-125b-1-3p hsa-miR-125b-2-3p hsa-miR-125b-5p hsa-miR-126-3p hsa-miR-1260a hsa-miR-1260b hsa-miR-1261 hsa-miR-1266-5p hsa-miR-1268a hsa-miR-1268b hsa-miR-1271-5p hsa-miR-1273h-5p hsa-miR-1275 hsa-miR-1277-5p hsa-miR-1279 hsa-miR-128-3p hsa-miR-1281 hsa-miR-1285-3p hsa-miR-1288-5p hsa-miR-129-5p hsa-miR-1294 hsa-miR-1299 hsa-miR-1303 hsa-miR-1304-3p hsa-miR-1305
hsa-miR-1307-3p hsa-miR-130a-3p hsa-miR-130a-5p hsa-miR-130b-3p hsa-miR-130b-5p hsa-miR-132-3p hsa-miR-133a-3p hsa-miR-133b hsa-miR-134-5p hsa-miR-1343-5p hsa-miR-136-5p hsa-miR-138-1-3p hsa-miR-138-5p hsa-miR-139-5p hsa-miR-140-5p hsa-miR-141-3p hsa-miR-141-5p hsa-miR-142-3p hsa-miR-142-5p hsa-miR-143-3p hsa-miR-143-5p hsa-miR-145-3p hsa-miR-145-5p hsa-miR-1468-3p hsa-miR-146a-5p
hsa-miR-146b-5p hsa-miR-1470 hsa-miR-147a hsa-miR-148a-5p hsa-miR-148b-3p hsa-miR-149-3p hsa-miR-149-5p hsa-miR-150-3p hsa-miR-150-5p hsa-miR-152-3p hsa-miR-153-5p hsa-miR-1537-5p hsa-miR-154-3p hsa-miR-154-5p hsa-miR-155-5p hsa-miR-15a-5p hsa-miR-15b-3p hsa-miR-15b-5p hsa-miR-16-5p hsa-miR-17-3p hsa-miR-17-5p hsa-miR-181a-5p hsa-miR-181b-2-3p hsa-miR-181b-3p hsa-miR-181b-5p
hsa-miR-181c-5p hsa-miR-181d-5p hsa-miR-182-5p hsa-miR-1825 hsa-miR-1827 hsa-miR-183-5p hsa-miR-184 hsa-miR-185-3p hsa-miR-185-5p hsa-miR-186-3p hsa-miR-186-5p hsa-miR-187-3p hsa-miR-187-5p hsa-miR-188-3p hsa-miR-188-5p hsa-miR-18a-3p hsa-miR-18a-5p hsa-miR-18b-3p hsa-miR-18b-5p hsa-miR-1908-3p hsa-miR-1908-5p hsa-miR-1909-3p hsa-miR-190a-3p hsa-miR-190a-5p hsa-miR-190b-5p
hsa-miR-191-5p hsa-miR-1910-3p hsa-miR-1913 hsa-miR-192-5p hsa-miR-193a-3p hsa-miR-193b-3p hsa-miR-193b-5p hsa-miR-194-5p hsa-miR-195-5p hsa-miR-196a-5p hsa-miR-196b-3p hsa-miR-196b-5p hsa-miR-197-3p hsa-miR-1976 hsa-miR-199a-3p hsa-miR-199a-5p hsa-miR-199b-3p hsa-miR-19a-3p hsa-miR-19b-3p hsa-miR-200a-3p hsa-miR-200b-3p hsa-miR-200c-3p hsa-miR-202-3p hsa-miR-203a-3p hsa-miR-203a-5p
hsa-miR-204-3p hsa-miR-204-5p hsa-miR-205-5p hsa-miR-206 hsa-miR-208a-5p hsa-miR-208b-5p hsa-miR-20a-5p hsa-miR-20b-5p hsa-miR-21-5p hsa-miR-211-3p hsa-miR-211-5p hsa-miR-2110 hsa-miR-2113 hsa-miR-2114-5p hsa-miR-2115-3p hsa-miR-2116-3p hsa-miR-212-5p hsa-miR-214-3p hsa-miR-214-5p hsa-miR-215-5p hsa-miR-216a-5p hsa-miR-216b-5p hsa-miR-217-5p hsa-miR-218-2-3p hsa-miR-218-5p
hsa-miR-219b-3p hsa-miR-219b-5p hsa-miR-221-3p hsa-miR-222-3p hsa-miR-223-3p hsa-miR-223-5p hsa-miR-224-3p hsa-miR-224-5p hsa-miR-2276-3p hsa-miR-2276-5p hsa-miR-2278 hsa-miR-2355-5p hsa-miR-2392 hsa-miR-23a-3p hsa-miR-23b-3p hsa-miR-23c hsa-miR-24-3p hsa-miR-2467-3p hsa-miR-25-3p hsa-miR-2681-5p hsa-miR-2682-5p hsa-miR-26a-5p hsa-miR-26b-5p hsa-miR-27a-3p hsa-miR-27b-3p
hsa-miR-28-5p hsa-miR-296-3p hsa-miR-297 hsa-miR-299-3p hsa-miR-29a-3p hsa-miR-29b-1-5p hsa-miR-300 hsa-miR-301a-3p hsa-miR-301b-3p hsa-miR-302a-3p hsa-miR-302a-5p hsa-miR-302b-3p hsa-miR-302b-5p hsa-miR-302c-3p hsa-miR-302d-3p hsa-miR-302d-5p hsa-miR-302e hsa-miR-3065-3p hsa-miR-3065-5p hsa-miR-30a-3p hsa-miR-30a-5p hsa-miR-30b-3p hsa-miR-30b-5p hsa-miR-30c-1-3p hsa-miR-30c-2-3p
hsa-miR-30c-5p hsa-miR-30d-3p hsa-miR-30d-5p hsa-miR-30e-3p hsa-miR-30e-5p hsa-miR-31-5p hsa-miR-3119 hsa-miR-3122 hsa-miR-3123 hsa-miR-3124-3p hsa-miR-3125 hsa-miR-3126-5p hsa-miR-3129-5p hsa-miR-3130-3p hsa-miR-3133 hsa-miR-3134 hsa-miR-3135b hsa-miR-3138 hsa-miR-3142 hsa-miR-3143 hsa-miR-3145-3p hsa-miR-3148 hsa-miR-3150a-3p hsa-miR-3150b-3p hsa-miR-3152-3p
hsa-miR-3157-3p hsa-miR-3157-5p hsa-miR-3160-5p hsa-miR-3163 hsa-miR-3170 hsa-miR-3175 hsa-miR-3180 hsa-miR-3180-3p hsa-miR-3180-5p hsa-miR-3183 hsa-miR-3187-5p hsa-miR-3190-3p hsa-miR-3191-5p hsa-miR-3192-5p hsa-miR-3196 hsa-miR-3197 hsa-miR-3198 hsa-miR-32-3p hsa-miR-32-5p hsa-miR-3200-5p hsa-miR-320a-3p hsa-miR-320b hsa-miR-320c hsa-miR-320d hsa-miR-323b-5p
hsa-miR-324-3p hsa-miR-324-5p hsa-miR-326 hsa-miR-329-3p hsa-miR-330-3p hsa-miR-330-5p hsa-miR-331-3p hsa-miR-335-3p hsa-miR-335-5p hsa-miR-338-3p hsa-miR-33a-3p hsa-miR-33a-5p hsa-miR-340-3p hsa-miR-340-5p hsa-miR-342-3p hsa-miR-345-3p hsa-miR-345-5p hsa-miR-346 hsa-miR-34a-3p hsa-miR-34a-5p hsa-miR-34b-3p hsa-miR-34b-5p hsa-miR-34c-5p hsa-miR-3605-5p hsa-miR-3606-3p
hsa-miR-3606-5p hsa-miR-3609 hsa-miR-3613-3p hsa-miR-3614-3p hsa-miR-3614-5p hsa-miR-3616-5p hsa-miR-3617-3p hsa-miR-3619-3p hsa-miR-362-3p hsa-miR-3622a-5p hsa-miR-3622b-5p hsa-miR-363-3p hsa-miR-363-5p hsa-miR-3646 hsa-miR-3649 hsa-miR-3650 hsa-miR-3652 hsa-miR-3658 hsa-miR-365a-3p hsa-miR-3662 hsa-miR-3664-3p hsa-miR-3665 hsa-miR-3666 hsa-miR-3667-3p hsa-miR-367-3p
hsa-miR-3671 hsa-miR-3672 hsa-miR-3674 hsa-miR-3675-5p hsa-miR-3682-5p hsa-miR-3689a-3p hsa-miR-3689b-3p hsa-miR-3689c hsa-miR-3689d hsa-miR-3690 hsa-miR-3691-3p hsa-miR-3692-5p hsa-miR-370-3p hsa-miR-371a-3p hsa-miR-371b-3p hsa-miR-371b-5p hsa-miR-372-3p hsa-miR-373-3p hsa-miR-375-3p hsa-miR-376a-3p hsa-miR-376b-3p hsa-miR-376c-3p hsa-miR-377-3p hsa-miR-377-5p hsa-miR-378a-3p
hsa-miR-378a-5p hsa-miR-379-3p hsa-miR-380-3p hsa-miR-381-3p hsa-miR-383-5p hsa-miR-384 hsa-miR-3911 hsa-miR-3913-5p hsa-miR-3916 hsa-miR-3917 hsa-miR-3919 hsa-miR-3922-5p hsa-miR-3924 hsa-miR-3925-5p hsa-miR-3927-3p hsa-miR-3927-5p hsa-miR-3929 hsa-miR-3935 hsa-miR-3936 hsa-miR-3937 hsa-miR-3941 hsa-miR-3945 hsa-miR-3960 hsa-miR-3977 hsa-miR-3978
hsa-miR-409-5p hsa-miR-410-5p hsa-miR-411-3p hsa-miR-412-3p hsa-miR-421 hsa-miR-423-3p hsa-miR-423-5p hsa-miR-424-5p hsa-miR-425-3p hsa-miR-425-5p hsa-miR-4252 hsa-miR-4253 hsa-miR-4254 hsa-miR-4256 hsa-miR-4257 hsa-miR-4260 hsa-miR-4261 hsa-miR-4263 hsa-miR-4269 hsa-miR-4270 hsa-miR-4271 hsa-miR-4273 hsa-miR-4274 hsa-miR-4278 hsa-miR-4279
hsa-miR-4280 hsa-miR-4282 hsa-miR-4283 hsa-miR-4284 hsa-miR-4286 hsa-miR-4287 hsa-miR-4288 hsa-miR-429 hsa-miR-4291 hsa-miR-4292 hsa-miR-4295 hsa-miR-4297 hsa-miR-4299 hsa-miR-4301 hsa-miR-4305 hsa-miR-4306 hsa-miR-4307 hsa-miR-4309 hsa-miR-431-5p hsa-miR-4310 hsa-miR-4314 hsa-miR-4319 hsa-miR-432-3p hsa-miR-432-5p hsa-miR-4324
hsa-miR-4325 hsa-miR-4328 hsa-miR-433-3p hsa-miR-4330 hsa-miR-4420 hsa-miR-4423-3p hsa-miR-4424 hsa-miR-4425 hsa-miR-4430 hsa-miR-4433a-3p hsa-miR-4433a-5p hsa-miR-4433b-5p hsa-miR-4438 hsa-miR-4441 hsa-miR-4455 hsa-miR-4456 hsa-miR-4458 hsa-miR-4467 hsa-miR-4468 hsa-miR-4469 hsa-miR-4474-3p hsa-miR-4478 hsa-miR-448 hsa-miR-4480 hsa-miR-4485-5p
hsa-miR-4486 hsa-miR-4488 hsa-miR-4489 hsa-miR-4490 hsa-miR-4495 hsa-miR-449a hsa-miR-449b-3p hsa-miR-449c-5p hsa-miR-4500 hsa-miR-4505 hsa-miR-4508 hsa-miR-450a-1-3p hsa-miR-450a-2-3p hsa-miR-4511 hsa-miR-4514 hsa-miR-4517 hsa-miR-4518 hsa-miR-4519 hsa-miR-451a hsa-miR-451b hsa-miR-452-3p hsa-miR-452-5p hsa-miR-4520-3p hsa-miR-4524a-3p hsa-miR-4525
hsa-miR-4530 hsa-miR-4534 hsa-miR-4535 hsa-miR-4537 hsa-miR-4539 hsa-miR-454-3p hsa-miR-454-5p hsa-miR-4540 hsa-miR-455-3p hsa-miR-4632-3p hsa-miR-4635 hsa-miR-4638-5p hsa-miR-4639-3p hsa-miR-4641 hsa-miR-4642 hsa-miR-4643 hsa-miR-4644 hsa-miR-4646-5p hsa-miR-4649-3p hsa-miR-4653-3p hsa-miR-4655-5p hsa-miR-4656 hsa-miR-4659a-3p hsa-miR-4659b-3p hsa-miR-466
hsa-miR-4660 hsa-miR-4661-3p hsa-miR-4662a-3p hsa-miR-4663 hsa-miR-4665-5p hsa-miR-4666b hsa-miR-4667-3p hsa-miR-4668-3p hsa-miR-4668-5p hsa-miR-4670-3p hsa-miR-4672 hsa-miR-4675 hsa-miR-4685-3p hsa-miR-4686 hsa-miR-4687-3p hsa-miR-4688 hsa-miR-4689 hsa-miR-4691-3p hsa-miR-4691-5p hsa-miR-4692 hsa-miR-4694-3p hsa-miR-4695-3p hsa-miR-4697-5p hsa-miR-4698 hsa-miR-4701-5p
hsa-miR-4703-3p hsa-miR-4706 hsa-miR-4708-5p hsa-miR-4709-3p hsa-miR-4710 hsa-miR-4711-3p hsa-miR-4711-5p hsa-miR-4716-3p hsa-miR-4718 hsa-miR-4719 hsa-miR-4722-3p hsa-miR-4723-3p hsa-miR-4723-5p hsa-miR-4725-3p hsa-miR-4727-5p hsa-miR-4728-5p hsa-miR-4731-3p hsa-miR-4731-5p hsa-miR-4732-3p hsa-miR-4732-5p hsa-miR-4734 hsa-miR-4735-3p hsa-miR-4735-5p hsa-miR-4738-3p hsa-miR-4741
hsa-miR-4742-3p hsa-miR-4749-5p hsa-miR-4753-3p hsa-miR-4753-5p hsa-miR-4755-3p hsa-miR-4756-3p hsa-miR-4761-3p hsa-miR-4762-3p hsa-miR-4762-5p hsa-miR-4763-3p hsa-miR-4766-3p hsa-miR-4768-3p hsa-miR-4770 hsa-miR-4772-3p hsa-miR-4772-5p hsa-miR-4774-5p hsa-miR-4775 hsa-miR-4777-5p hsa-miR-4778-3p hsa-miR-4780 hsa-miR-4782-5p hsa-miR-4784 hsa-miR-4789-3p hsa-miR-4789-5p hsa-miR-4793-3p
hsa-miR-4793-5p hsa-miR-4795-5p hsa-miR-4796-3p hsa-miR-4799-5p hsa-miR-4800-5p hsa-miR-4801 hsa-miR-4803 hsa-miR-483-3p hsa-miR-483-5p hsa-miR-484 hsa-miR-485-5p hsa-miR-486-3p hsa-miR-486-5p hsa-miR-487a-3p hsa-miR-487b-3p hsa-miR-488-5p hsa-miR-492 hsa-miR-494-3p hsa-miR-494-5p hsa-miR-497-5p hsa-miR-498-5p hsa-miR-4999-5p hsa-miR-499a-3p hsa-miR-499b-3p hsa-miR-5000-5p
hsa-miR-5001-3p hsa-miR-5003-5p hsa-miR-5007-3p hsa-miR-500a-5p hsa-miR-501-3p hsa-miR-501-5p hsa-miR-5010-3p hsa-miR-5010-5p hsa-miR-5011-5p hsa-miR-502-3p hsa-miR-502-5p hsa-miR-503-5p hsa-miR-504-3p hsa-miR-505-3p hsa-miR-505-5p hsa-miR-5087 hsa-miR-5090 hsa-miR-511-3p hsa-miR-513a-3p hsa-miR-513a-5p hsa-miR-513c-3p hsa-miR-513c-5p hsa-miR-514a-5p hsa-miR-514b-5p hsa-miR-515-5p
hsa-miR-516b-5p hsa-miR-5186 hsa-miR-5189-5p hsa-miR-518c-5p hsa-miR-518d-5p hsa-miR-518e-5p hsa-miR-518f-5p hsa-miR-5190 hsa-miR-5192 hsa-miR-5193 hsa-miR-5196-3p hsa-miR-519a-3p hsa-miR-519a-5p hsa-miR-519b-3p hsa-miR-519b-5p hsa-miR-519c-3p hsa-miR-519c-5p hsa-miR-519d-3p hsa-miR-519d-5p hsa-miR-519e-5p hsa-miR-520a-3p hsa-miR-520a-5p hsa-miR-520b-3p hsa-miR-520c-3p hsa-miR-520c-5p
hsa-miR-520d-3p hsa-miR-520e-3p hsa-miR-520f-5p hsa-miR-520g-5p hsa-miR-522-3p hsa-miR-522-5p hsa-miR-523-5p hsa-miR-525-5p hsa-miR-526a-5p hsa-miR-526b-3p hsa-miR-532-3p hsa-miR-539-5p hsa-miR-541-3p hsa-miR-543 hsa-miR-544a hsa-miR-544b hsa-miR-545-3p hsa-miR-548a-5p hsa-miR-548ab hsa-miR-548ac hsa-miR-548ad-5p hsa-miR-548ae-3p hsa-miR-548ae-5p hsa-miR-548ah-3p hsa-miR-548ah-5p
hsa-miR-548aj-3p hsa-miR-548ak hsa-miR-548am-3p hsa-miR-548am-5p hsa-miR-548ap-5p hsa-miR-548aq-3p hsa-miR-548aq-5p hsa-miR-548ar-5p hsa-miR-548as-3p hsa-miR-548as-5p hsa-miR-548at-5p hsa-miR-548au-5p hsa-miR-548av-3p hsa-miR-548av-5p hsa-miR-548ay-5p hsa-miR-548az-5p hsa-miR-548b-3p hsa-miR-548b-5p hsa-miR-548bb-3p hsa-miR-548bb-5p hsa-miR-548c-3p hsa-miR-548c-5p hsa-miR-548d-3p hsa-miR-548d-5p hsa-miR-548g-3p
hsa-miR-548h-3p hsa-miR-548h-5p hsa-miR-548i hsa-miR-548j-3p hsa-miR-548j-5p hsa-miR-548k hsa-miR-548l hsa-miR-548n hsa-miR-548o-5p hsa-miR-548q hsa-miR-548t-5p hsa-miR-548u hsa-miR-548v hsa-miR-548w hsa-miR-548x-3p hsa-miR-548y hsa-miR-548z hsa-miR-549a-3p hsa-miR-550a-3p hsa-miR-551b-5p hsa-miR-553 hsa-miR-5571-5p hsa-miR-5572 hsa-miR-5579-3p hsa-miR-5581-5p
hsa-miR-5582-3p hsa-miR-5583-3p hsa-miR-5584-5p hsa-miR-5585-3p hsa-miR-5586-3p hsa-miR-5587-5p hsa-miR-5588-3p hsa-miR-5589-3p hsa-miR-5589-5p hsa-miR-559 hsa-miR-5590-3p hsa-miR-564 hsa-miR-567 hsa-miR-5681a hsa-miR-5683 hsa-miR-5690 hsa-miR-5693 hsa-miR-5695 hsa-miR-5696 hsa-miR-5698 hsa-miR-570-3p hsa-miR-5706 hsa-miR-573 hsa-miR-574-5p hsa-miR-576-5p
hsa-miR-577 hsa-miR-5787 hsa-miR-579-3p hsa-miR-583 hsa-miR-584-5p hsa-miR-585-3p hsa-miR-587 hsa-miR-588 hsa-miR-590-3p hsa-miR-592 hsa-miR-597-5p hsa-miR-603 hsa-miR-605-5p hsa-miR-607 hsa-miR-6073 hsa-miR-6074 hsa-miR-6077 hsa-miR-6079 hsa-miR-6084 hsa-miR-6085 hsa-miR-6086 hsa-miR-6088 hsa-miR-6090 hsa-miR-612 hsa-miR-6124
hsa-miR-6128 hsa-miR-613 hsa-miR-6134 hsa-miR-615-3p hsa-miR-619-5p hsa-miR-622 hsa-miR-623 hsa-miR-624-5p hsa-miR-625-3p hsa-miR-625-5p hsa-miR-627-3p hsa-miR-628-5p hsa-miR-629-3p hsa-miR-630 hsa-miR-632 hsa-miR-635 hsa-miR-642a-3p hsa-miR-642a-5p hsa-miR-642b-3p hsa-miR-642b-5p hsa-miR-644a hsa-miR-647 hsa-miR-6499-3p hsa-miR-6500-3p hsa-miR-6505-5p
hsa-miR-6506-5p hsa-miR-6507-5p hsa-miR-651-5p hsa-miR-6511a-5p hsa-miR-6512-3p hsa-miR-6512-5p hsa-miR-6513-5p hsa-miR-6514-3p hsa-miR-6516-3p hsa-miR-6516-5p hsa-miR-653-5p hsa-miR-654-5p hsa-miR-659-5p hsa-miR-660-3p hsa-miR-663a hsa-miR-664b-3p hsa-miR-665 hsa-miR-668-3p hsa-miR-670-5p hsa-miR-671-5p hsa-miR-6715b-3p hsa-miR-6715b-5p hsa-miR-6716-5p hsa-miR-6720-5p hsa-miR-6722-3p
hsa-miR-6727-3p hsa-miR-6727-5p hsa-miR-6731-5p hsa-miR-6732-5p hsa-miR-6734-3p hsa-miR-6736-3p hsa-miR-6738-3p hsa-miR-6739-3p hsa-miR-6740-5p hsa-miR-6741-3p hsa-miR-6743-5p hsa-miR-6745 hsa-miR-6746-5p hsa-miR-6747-3p hsa-miR-6749-3p hsa-miR-675-3p hsa-miR-6750-5p hsa-miR-6751-3p hsa-miR-6751-5p hsa-miR-6752-3p hsa-miR-6754-5p hsa-miR-6755-5p hsa-miR-6758-5p hsa-miR-676-5p hsa-miR-6762-3p
hsa-miR-6763-5p hsa-miR-6764-3p hsa-miR-6765-5p hsa-miR-6768-5p hsa-miR-6769b-3p hsa-miR-6770-3p hsa-miR-6770-5p hsa-miR-6771-3p hsa-miR-6771-5p hsa-miR-6772-5p hsa-miR-6773-3p hsa-miR-6774-5p hsa-miR-6775-5p hsa-miR-6777-3p hsa-miR-6777-5p hsa-miR-6778-3p hsa-miR-6779-5p hsa-miR-6780a-3p hsa-miR-6780a-5p hsa-miR-6780b-3p hsa-miR-6780b-5p hsa-miR-6783-5p hsa-miR-6785-5p hsa-miR-6786-3p hsa-miR-6786-5p
hsa-miR-6787-5p hsa-miR-6788-5p hsa-miR-6789-3p hsa-miR-6789-5p hsa-miR-6791-3p hsa-miR-6791-5p hsa-miR-6792-3p hsa-miR-6793-3p hsa-miR-6794-3p hsa-miR-6794-5p hsa-miR-6798-5p hsa-miR-6799-5p hsa-miR-6801-5p hsa-miR-6803-5p hsa-miR-6804-5p hsa-miR-6805-5p hsa-miR-6808-3p hsa-miR-6808-5p hsa-miR-6809-3p hsa-miR-6810-5p hsa-miR-6811-3p hsa-miR-6813-5p hsa-miR-6814-5p hsa-miR-6816-5p hsa-miR-6817-3p
hsa-miR-6818-5p hsa-miR-6821-5p hsa-miR-6822-5p hsa-miR-6824-3p hsa-miR-6828-3p hsa-miR-6828-5p hsa-miR-6829-3p hsa-miR-6831-5p hsa-miR-6832-5p hsa-miR-6833-5p hsa-miR-6836-3p hsa-miR-6838-3p hsa-miR-6840-3p hsa-miR-6842-3p hsa-miR-6845-3p hsa-miR-6846-3p hsa-miR-6847-3p hsa-miR-6849-3p hsa-miR-6851-5p hsa-miR-6853-5p hsa-miR-6855-5p hsa-miR-6856-5p hsa-miR-6857-5p hsa-miR-6858-5p hsa-miR-6859-3p
hsa-miR-6859-5p hsa-miR-6860 hsa-miR-6861-3p hsa-miR-6862-5p hsa-miR-6864-3p hsa-miR-6866-3p hsa-miR-6866-5p hsa-miR-6867-3p hsa-miR-6867-5p hsa-miR-6868-3p hsa-miR-6869-5p hsa-miR-6870-5p hsa-miR-6873-3p hsa-miR-6873-5p hsa-miR-6875-3p hsa-miR-6875-5p hsa-miR-6880-5p hsa-miR-6881-3p hsa-miR-6883-3p hsa-miR-6883-5p hsa-miR-6884-3p hsa-miR-6884-5p hsa-miR-6885-3p hsa-miR-6888-5p hsa-miR-6889-5p
hsa-miR-6892-3p hsa-miR-6893-3p hsa-miR-6893-5p hsa-miR-6894-5p hsa-miR-7-1-3p hsa-miR-7-5p hsa-miR-7106-3p hsa-miR-7106-5p hsa-miR-7109-3p hsa-miR-7109-5p hsa-miR-7110-3p hsa-miR-7111-3p hsa-miR-7111-5p hsa-miR-7113-3p hsa-miR-7114-5p hsa-miR-7151-5p hsa-miR-7152-3p hsa-miR-7155-5p hsa-miR-7156-5p hsa-miR-7157-5p hsa-miR-7159-5p hsa-miR-7160-5p hsa-miR-7161-3p hsa-miR-7161-5p hsa-miR-744-5p
hsa-miR-758-5p hsa-miR-766-3p hsa-miR-767-3p hsa-miR-767-5p hsa-miR-769-5p hsa-miR-7705 hsa-miR-7847-3p hsa-miR-7855-5p hsa-miR-7856-5p hsa-miR-7973 hsa-miR-7974 hsa-miR-7977 hsa-miR-7978 hsa-miR-8054 hsa-miR-8060 hsa-miR-8068 hsa-miR-8071 hsa-miR-8072 hsa-miR-8081 hsa-miR-8082 hsa-miR-8085 hsa-miR-8087 hsa-miR-8485 hsa-miR-873-3p hsa-miR-873-5p
hsa-miR-875-3p hsa-miR-877-3p hsa-miR-877-5p hsa-miR-885-3p hsa-miR-885-5p hsa-miR-887-5p hsa-miR-888-3p hsa-miR-889-3p hsa-miR-890 hsa-miR-891a-3p hsa-miR-892b hsa-miR-9-3p hsa-miR-9-5p hsa-miR-921 hsa-miR-922 hsa-miR-92a-1-5p hsa-miR-92a-3p hsa-miR-92b-3p hsa-miR-92b-5p hsa-miR-93-3p hsa-miR-93-5p hsa-miR-935 hsa-miR-939-5p hsa-miR-940 hsa-miR-941
hsa-miR-944 hsa-miR-9500 hsa-miR-96-3p hsa-miR-96-5p hsa-miR-98-3p hsa-miR-98-5p hsa-miR-99a-5p hsa-miR-99b-5p
